osteoclast differentiation
Macaca mulatta, Gene Ontology annotations

The process in which a relatively unspecialized monocyte acquires the specialized features of an osteoclast. An osteoclast is a specialized phagocytic cell associated with the absorption and removal of the mineralized matrix of bone tissue.

Identifier: GO:0030316
Synonyms: osteoclast cell differentiation
Parent terms: is a myeloid leukocyte differentiation
Child terms with annotated genes: osteoclast development (4); multinuclear osteoclast differentiation (5)
Aspect: biological process
Evidence codes: IBA biological aspect of ancestor; IEA electronic annotation

Genes annotated directly (6):
- OSTM1 (osteoclastogenesis associated transmembrane protein 1): involved in, IBA
- A0A1D5QT62: involved in, IBA
- CSF1R (colony stimulating factor 1 receptor): involved in, IBA; IEA
- EFNA2 (ephrin A2): involved in, IBA; IEA
- CSF1 (colony stimulating factor 1): involved in, IEA; IBA
- SBNO2 (strawberry notch homolog 2): involved in, IBA

Genes annotated directly: involved in, IEA (21):
- FARP2 (FERM, ARH/RhoGEF and pleckstrin domain protein 2)
- ITGA9 (integrin subunit alpha 9)
- SNX10 (sorting nexin 10)
- EPHA2 (EPH receptor A2)
- TF (transferrin)
- GLO1 (glyoxalase I)
- IREB2 (iron responsive element binding protein 2)
- CCN4 (cellular communication network factor 4)
- FOXP1 (forkhead box P1)
- TRAF6 (TNF receptor associated factor 6)
- TFRC (transferrin receptor)
- IGSF23 (immunoglobulin superfamily member 23)
- GAB2 (GRB2 associated binding protein 2)
- BMP2 (bone morphogenetic protein 2)
- DCSTAMP (dendrocyte expressed seven transmembrane protein)
- GPR183 (G protein-coupled receptor 183)
- ITGB1 (integrin subunit beta 1)
- TNFSF11 (TNF superfamily member 11)
- SLC4A2 (solute carrier family 4 member 2)
- TNFRSF11A (TNF receptor superfamily member 11a)
- TYROBP (transmembrane immune signaling adaptor TYROBP)

Further genes annotated to more specific terms (6):
- TCTA (T cell leukemia translocation altered)
- P2RX5 (purinergic receptor P2X 5)
- SH3PXD2A (SH3 and PX domains 2A)
- ATP6AP1 (ATPase H+ transporting accessory protein 1)
- ANXA2 (annexin A2)
- CD81 (CD81 molecule)
